Organism: Homo sapiens
Source: DrugCentral

Targets (4):
- CA5A (carbonic anhydrase 5A): pKi 6.88; enzyme
- POLA1 (DNA polymerase alpha 1, catalytic subunit): inhibitor; mechanism of action; enzyme
- RRM1 (ribonucleotide reductase catalytic subunit M1): inhibitor; pIC50 6; enzyme
- RRM2 (ribonucleotide reductase regulatory subunit M2): inhibitor; pIC50 6; enzyme

Compound: fludarabine phosphate
